# H zone

Organism: Bos taurus
Source: Gene Ontology annotations
Aspect: cellular component
Evidence codes: IEA electronic annotation

A relatively pale zone traversing the center of the A band of a sarcomere, visible in relaxed muscle fibers; consists of the central portion of thick (myosin) filaments that are not overlapped by thin (actin) filaments.

Genes annotated directly (1):
- DST (dystonin): located in, IEA

Identifier: GO:0031673
Synonyms: H band; H disc
Parent terms: is a cellular anatomical structure; part of A band
